Gene list: oxct1
Organism: Homo sapiens
Source: Harmonizome dataset GeneRIF Biological Term Annotations
Set type: biological term
Association: gene-biological term associations from literature-supported statements describing functions of genes
Measurement: association by literature curation
3-oxoacid CoA transferase 1. This gene encodes a member of the 3-oxoacid CoA-transferase gene family. The encoded protein is a homodimeric mitochondrial matrix enzyme that plays a central role in extrahepatic ketone body catabolism by catalyzing the reversible transfer of coenzyme A from succinyl-CoA to acetoacetate. Mutations in this gene are associated with succinyl CoA:3-oxoacid CoA transferase deficiency. [provided by RefSeq, Jul 2008] (NCBI Entrez Gene Database, 5019)

Genes (4):
- BDH2 (3-hydroxybutyrate dehydrogenase 2)
- ACAT1 (acetyl-CoA acetyltransferase 1)
- OXCT1 (3-oxoacid CoA-transferase 1)
- BDH1 (3-hydroxybutyrate dehydrogenase 1)
